histone H4K5 acetyltransferase activity
Xenopus laevis, Gene Ontology annotations

Catalysis of the reaction: acetyl-CoA + histone H4 L-lysine (position 5) = CoA + histone H4 N6-acetyl-L-lysine (position 5).

Identifier: GO:0043995
Synonyms: histone acetylase activity (H4-K5 specific); histone acetyltransferase activity (H4-K5 specific); histone lysine N-acetyltransferase activity (H4-K5 specific)
Parent terms: is a histone H4 acetyltransferase activity
Aspect: molecular function
Evidence codes: ISS sequence or structural similarity

Genes annotated directly (1):
- meaf6.S (MYST/Esa1-associated factor 6 S homeolog): contributes to, ISS
